Organism: Homo sapiens
Source: ChIP-Atlas target genes
Method: ChIP-seq peaks within 1 kb of the transcription start site, averaged over public experiments; at most 1,000 genes are listed

Genes ranked by mean peak score (1000):
FAM53C, CDC25C, FUS, LSR, MAT2A, POR, ATF3, SLC7A5, PTDSS1, MTERF3, SOD2, SERPINB9, CSRNP2, SACK1D, LRPPRC, SPTAN1, GTF2A1, POLG, SELENOW, PIK3R3, HNRNPAB, FOS, TUBB2A, ANO10, ABHD5,
SLC35E2A, DOHH, TOB1, TSPAN4, POLR2L, TAF15, UQCRH, LRRC41, EIF4A3, DNAJC25-GNG10, DNAJC25, PDXDC1, MKNK2, ZNF219, NOCT, ADARB1, MTCH1, UBE2S, PCK2, NRL, PAXIP1, AFF1, ASH1L, FSCN1, SRSF6,
DGAT1, CEBPB, H2AX, PRKCI, GNAS, ANKRD13A, GADD45A, MYLIP, RNF19B, BAIAP2, C21orf91, PFDN4, WASF2, JPT1, MGRN1, FASN, ZC3H12A, CALM1, SOCS1, JUNB, TIGD5, EEF1D, SRSF7, FRAT2, P4HA1,
CITED2, GLUL, FRAT1, SNAP29, PI4KA, CEBPA, VASN, BZW2, ANKMY2, UROS, BCCIP, YY1AP1, DAP3, HEXB, KMT5B, SDC4, NEU1, MTRFR, RALY, TRIM28, NXF1, ZBTB4, POLR2A, LDHA, TRIM25,
EIF3B, KLF6, PRDX2, RPN2, MROH8, AKIRIN1, PLXNA3, H3-3B, RITA1, DDX54, LRCH4, FBXO24, TFRC, SRSF2, MFSD11, DGAT2, SLC25A4, DISP3, ATG101, TARDBP, C5orf24, PSIP1, PRMT1, PNPLA2, SLC35E2B,
CDIPT, RPL12, LRSAM1, ID2, KDM4A, NFKBIZ, FLCN, HDAC2, TTPAL, FBXO33, ZCWPW1, MEPCE, CENPN, TUBB3, CDK16, NDST2, NCOA5, UAP1, IMPDH2, HAPSTR1, HEATR5A, IER5L, BOLA3, CD164, SLC20A1,
ALG1, HES6, SS18, HERPUD1, ATG16L2, WTAP, NCOA3, ZFAND5, CFL1, SESN2, TAF8, ZNF398, H6PD, ZNF425, MICALL2, TOB2, TMEM260, HSPA1B, MYL12B, PARK7, LATS1, EHD1, ABCD4, ERN1, ACSL3,
KCNAB2, DNAJB1, H1-10, KIF21A, NDUFB1, CPSF2, SIRT4, CLU, MTHFD2, CIRBP, PRDM10, DCPS, TAF4, CALR, TXNDC11, EED, TADA3, ARPC4-TTLL3, ARPC4, ZNF143, RPL19, SLBP, TPCN1, DRC10, PRPF40A,
ARL6IP6, NCBP3, DESI2, ASAH1, ALDH4A1, BRAT1, ZKSCAN2, NHERF1, DDIT4, MYL12A, DCXR, POLR2J3, PLK3, UBC, STK35, TMSB10, SLC1A5, NR6A1, POLR2C, CTSB, SHLD2, GLUD1, P4HB, ARL6IP1, UBE2D1,
PITRM1, STMN1, OXR1, NFKBIA, CST3, HYAL2, PYGO2, LOC101928120, EEF2, ADPRS, MIA2, TST, MPST, GPR108, KIZ, RBBP6, PRKDC, MCM4, YWHAQ, RABGGTA, UFD1, CDC45, PON2, PPP5D1P, CALM3,
SRP68, PRKRA, PJVK, RTL10, GNB1L, NQO2, FOCAD, GLS, RNPS1, MYC, DNMT1, RPL13, CDON, STIP1, SNAI1, POFUT1, PLAGL2, MSANTD2, INTS5, PMVK, TARS3, PDIA3, BTBD1, GDF15, TRAPPC3,
TNIP2, RPS12, LZTR1, RPL35, ARPC5L, NOL8, FPGS, CENPP, TNPO1, MAP7D1, KLHL21, USP42, ERO1B, COMMD6, PTPRA, BTG2, SMOX, INTS10, TOP3B, DTD2, RHBDD3, ODC1, EWSR1, PRDX1, ARL4D,
BRD2, PPP1R13L, POLR1G, UQCRC2, DUT, NARF, JUP, TATDN1, NDUFB9, RPLP0, MAVS, SEPTIN11, GCH1, PHRF1, TPD52L2, SLC39A4, BSG, ACTB, ABHD16A, GPX4, LANCL2, CSNK2A1, NABP1, SCFD1, CIZ1,
APOB, USP47, SDCBP, CASC3, TCP11L2, LUC7L, MANBAL, ZNF74, SYVN1, RPS2, CRLS1, RAB22A, SMIM12, H4C11, YWHAG, GNB2, UFSP2, CTNNB1, TRIM24, EEF1AKMT2, LRCH3, TF, NOB1, STK38, ASNS,
RAB11FIP1, LYRM1, DCUN1D3, UTP18, SRCAP, MBTD1, LOC730183, ATP6V0C, TMX4, ZFAND3, VMA12, POLDIP2, IKZF5, ACADSB, NANS, RMND5B, RPL3, MLXIPL, POLR2D, TUBB4B, UBE2B, CDKL3, RSAD1, KDM4B, CYB5R4,
IBA57, H1-4, LIMS1, RNF103-CHMP3, RMND5A, FUCA2, FAM120B, ITGAV, ZNF181, CUL7, VAMP1, KLHL11, PCIF1, WDR27, KLF10, C6orf120, SGF29, CBFB, NAE1, DBR1, TXNDC15, PTCD3, POLR1A, EEF1AKMT4-ECE2, EEF1AKMT4,
ALG3, AARS2, PGBD4, EMC7, PPP1R2, LRPAP1, URGCP, GZF1, DNAJA1, APTX, BCL2L11, FER, TPI1, SOCS3, NAGK, MARCHF7, H4C12, FN1, ATP8A1, PSMD8, KHNYN, CBLN3, SYS1, EIF2D, OAT,
GTF3C6, KANSL3, ZNF786, MRPL40, MAK16, HIRA, TJP1, TM7SF2, RNASEK, DYNC1H1, UGDH, BAMBI, TMEM150A, ATRN, AGL, GORASP2, FDXR, TOR1A, UBE2D4, TANGO6, ARFGEF2, MPI, GLG1, POLE4, RPP21,
C19orf12, DIMT1, SMG5, FAM3C, FTH1, RIPK1, ZNF76, EIF2AK1, ETFA, UCHL3, NBPF1, UGP2, PMS1, ORMDL1, ATF7-NPFF, ATF7, SPIDR, KIF5B, ZDHHC5, GOSR2, AGK, XRN2, MAPK14, PIEZO1, SNRNP70,
GAPDH, KATNBL1, FKBP3, PTPN2, DKK1, TRPC4AP, FAM227A, CBY1, NRF1, RPL5, HSP90AA1, WASL, IQCH, AAGAB, ADSL, WDR74, MAPK8IP3, LASP1, HAAO, PTMS, ZNF300, UCKL1, ABCC6, RPS16, SIRT1,
SFT2D3, HECTD1, C22orf39, OAZ1, SLC25A1, SLC13A3, EIF2AK3, UBE2V2, PYURF, PIGY, HERC3, BBLN, TMEM50B, TUBGCP5, TRNP1, TIMCC, NUDT16, ATP1B1, RPS28, NDUFA7, DYNC2I2, TACC1, SUCO, DUSP1, ING1,
TM2D1, RETSAT, C2orf42, SMC3, POLR3D, FOXQ1, DNAJC10, CFAP221, PARD6B, PHACTR4, TIMP3, TRA2B, FAM177A1, MICU2, FAM219B, TPST1, SLC38A2, PRPSAP1, RRN3, PLEKHF2, GCFC2, GADD45GIP1, BCL6, FGFR1, CD55,
KDSR, ZFP14, SPG11, MOCS3, DPM1, VEGFA, TMOD3, ZNFX1, SIL1, POMZP3, ISCU, FAM168B, APPL2, RSPH3, CALM2, NELFA, B4GALT7, RASA2, RUNX1, C1QTNF6, MYH7B, GSS, NOMO2, SMURF2, VDAC3,
STAT1, ALG6, HM13, GARRE1, SRI, CSKMT, C11orf98, GALNT10, CCN1, ZNF326, ASL, MKRN2, SLC30A5, THUMPD2, TOR2A, USP45, CAMTA1, BZW1, STARD7, SDF4, RMDN2, B3GALT6, PSMD5, GFER, CHMP4A,
MSX1, CEP68, BRMS1L, MAN2C1, DDX19B, AARS1, CACTIN, DENND6A, PTPN18, CHMP3, PPIF, WDR45B, TAX1BP3, EMC6, SDCBP2, IER3, ZC3H7A, RPL36, CLCN7, VARS2, MVD, RPS21, NUP188, DOLK, PHOSPHO2,
LMTK2, CFAP210, PHLDA1, CCNL1, GTF2H5, TMEM216, CDKN1A, SETX, COX5A, ITSN2, CNOT6, PEDS1-UBE2V1, PEDS1, CYCS, GGA2, NFKBIE, SHB, METTL9, COCH, AGPS, DLGAP4, UBIAD1, HINT2, RPS19, PDF,
ACTN4, MOCOS, TMEM170A, TNFSF9, NOMO3, TRAM2, NDE1, GDF5, CEP250, XPA, R3HCC1, GAN, NOL10, SLTM, NT5C, COQ8A, CCN2, FANCA, USP15, RPS10-NUDT3, RPS10, ELK4, SMOC1, PTP4A2, PLIN2,
NUBP1, COQ9, CIAPIN1, FRMD6, ALDOA, TMEM41A, SRP54, RPLP1, ZNF248, SRSF10, ZNF773, KCTD18, RHOB, STK38L, RUSF1, TUBD1, RPS6KB1, TEFM, SS18L1, PSMA7, MTX2, HSPA1L, HSPA1A, GSTK1, OSBPL3,
TRAF6, RAG1, ICE2, SPATA20, WASHC4, PRMT5, ZNF621, TSTD3P, MALSU1, MKLN1, BIRC6, RBM12, CPNE1, ZBTB21, DNAH14, MXD4, EIF1, UQCC2, SPHK2, RPL18, GPN1, CCDC121, PCMTD2, METTL5, HEXIM1,
HBEGF, IPO4, COMT, ZC3H6, CCT7, SLC35H1, POLR2J, MMAA, ZCCHC3, MAPKAP1, CCDC137, TTC17, FOSL1, TJP2, ABCB6, HHEX, TK2, DNPH1, SNF8, IFT52, SLC3A2, GPHRA, B4GALT4, THAP7, RING1,
CENPBD1P, ERRFI1, MARF1, PDLIM7, EGLN1, TERF1, PYGB, IGF2R, ZBTB9, ZNF25, UBA2, ATP5F1E, RRBP1, APMAP, DPY19L4, ECI1, WFDC3, DNTTIP1, IRF1, HNRNPH1, WDR47, NUDT15, NDUFV3, NOMO1, JUND,
CHAMP1, AGMAT, RNF130, BCAP29, CLK1, BCKDHB, SEC23A, SETD5, MTMR2, TRA2A, TCP1, MRPL18, ESYT2, DYNLT2, ERMARD, PKNOX1, BLCAP, C12orf57, THBS1, ANKRD39, DGCR6L, PPIB, CCDC43, HAUS4, GPHRB,
E4F1, CLN5, STOM, NRBP1, SLC5A3, MRPS6, MCCC2, SERPINB1, ANKRD36C, ZNF428, SNTB2, EPB41L5, AMACR, TINF2, YLPM1, TMED4, RIOX1, BACH1, MTHFS, MAD2L1BP, NUB1, ELAC1, NDUFAF6, ADAM17, PDIK1L,
OLA1, PIP4K2B, RPL7, RDH10, MRPS11, MRPL46, RPL13A, SENP5, WDFY1, HMGCS1, CBX3, SRSF1, GOLPH3, RPL10A, LRRC61, ACTR3C, ING5, CCT5, ATPSCKMT, ZNF408, ARHGAP1, GUK1, TVP23B, PITHD1, TMEM169,
PECR, JAG1, TIGD1, EIF4E2, TBC1D22A, OSBPL8, PABPC4, DDX1, TVP23C, TGOLN2, FGFR3, NDRG1, HTRA2, APOA1, WRAP53, TP53, PDHX, APIP, TOR1B, NUFIP2, SPPL2A, DPY30, AK3, IER5, C16orf46,
BNIP3, RCC1L, SRA1, POLR1B, SQSTM1, ZNF23, SPRED1, AHCTF1, PIAS2, KATNAL2, SARAF, KAT8, UBE2J1, ACBD3, RPS8, CCNDBP1, FTL, KLHL12, MSL2, TMEM263, ABHD3, COMMD1, SLC25A33, ZNF18, CLIC4,
UNC50, RPS20, COA5, ZDHHC4, PGAP2, EPC2, C16orf95, ANXA11, SMCHD1, ISOC1, SELENOT, STK11IP, CUL5, NQO1, GAA, KRCC1, CEP120, XTBD1, TUFT1, LARP1B, CLYBL, SLC5A6, ATRAID, EAPP, CSTB,
ATRIP, PRADC1, TSEN15, YBEY, TENT4B, MCM3AP, MRPL12, SLC38A10, ZSWIM7, TTC19, SKP1, MAN1A1, PSMC5, MYO9B, HAUS8, FTSJ3, SRD5A3, CYP20A1, SIRT5, TAB1, NGLY1, GRIPAP1, HNRNPA2B1, PTPRK, MTMR10,
GADD45B, ZNF589, C2CD5, PLEKHG4, ENGASE, CCNJ, HSPE1-MOB4, HSPE1, HSPD1, RNF141, RPL8, STX6, CZIB, RBMXL1, KYAT3, ZNF84, PDCD6, APLP2, THTPA, RNF220, RPP38, PIM2, CX3CL1, PDIA4, ERCC3,
ANKRD36, NEURL2, CTSA, SENP6, PLEKHM3, LMNA, WDR81, BLTP3A, AP5S1, RINT1, RAB5IF, TRMT11, RPS3, DDX59, POLR2J2, SLC16A10, TDP1, CMTR2, ANTKMT, ABHD12, CNOT10, CADM1, MNMIP1, OCEL1, CBFA2T2

Factor: NONO (non-POU domain containing octamer binding)
